Highly expressed in CD27- IgD cell
Homo sapiens, miEAA, Cellular miRNAome Highly expressed mature

microRNAs (9):
hsa-let-7a-5p, hsa-let-7f-5p, hsa-let-7g-5p, hsa-let-7i-5p, hsa-miR-142-5p, hsa-miR-181a-5p, hsa-miR-21-5p, hsa-miR-26a-5p, hsa-miR-26b-5p
